# HOXD1 (homeobox D1)

Organism: Homo sapiens
Source: ChEA3 tissue library, cervix
Content: genes co-expressed with the factor in samples of this tissue

Co-expressed genes (300):
CBLN1, USP44, ENTREP2, HMGB3P18, DASS-161H22.6, CCT7P2, NKAIN1P1, LIN28B, OR8A1, CA8, KAAG1, LRRC53, BEND4, GPC3, SOX8, CES5AP1, RP11-165D20.1, OTOL1, CH17-13I23.1, AC092013.1, RP11-47A17.2, RNASEH1P1, NALF2, TMEM179, RP11-81H14.4,
DRD5P2, LDHBP3, IGHV2OR16-5, ACTG1P22, SOX2, ELOCP18, RP11-510P12.1, AC133551.1, CAMKV, RP5-961K14.1, RAB39B, GAP43, TP53TG3F, GPC4, RP11-129H15.1, UBC, SPRY1, NPPC, RP5-1033K19.2, SRXN1, DCDC2, ZNF705D, TMEM88, DUX4L19, HSPA1B,
ZNF280A, MKNK2P1, TBC1D3P1, RP11-191H23.1, GS1-600G8.4, AC243734.1, TP53TG3C, RP11-404K5.1, RGS4, GABRD, NF1P8, RP11-763B22.7, NF1P10, MAGEA4, DNAJB1, KLHDC8A, GRID2, GLDC, ISYNA1, FAM90A7, RP11-364B14.3, NLRP4, NR5A2, ANKRD1, SLC8A2,
CLUHP4, RP11-15H7.2, HMX1, CLUHP5, MMRN1, SEMA3D, ATXN3L, SPMIP2, MED15P8, TMEM183AP1, GATA4, KIF1A, CUX2, KISS1R, KIF5A, XXBAC-BPG32J3.22, KCNH2, RPE65, SNCB, AC104073.1, DEFB134, OLIG2, ADGRG6, SYT3, PRRT4,
RP11-536C10.17, RP11-436H11.1, CARD18, HMOX1, GJA3, PAX2, TOX, PALM3, TP53TG3B, MRPS36P5, RP11-261B23.1, MAGEA10, PPP1R1A, CLIC4P3, UGT2B27P, CYP26A1, ZSCAN1, ZNF705CP, MEIOB, CDRT15P10, MLLT10P2, NKX2-5, TP53TG3GP, HBQ1, CT476828.21,
CT476828.5, CACNA2D2, CYP1D1P, PCSK1N, RP1-186E20.1, TUBB4A, KIF5C, DRD5, GNAQP1, KCNQ2, PPM1E, RP11-432M8.17, FAM169A, MAB21L2, TINAG, PHLPP1, C2orf72, SCAMP5, CCDC63, BTG4, CTD-2319I12.9, NEBL, CACNG7, PRR36, SCG2,
HCRTR2, PNMA8A, ERBB4, SYN1, TUBB2B, SUMO1P1, PIANP, MAGEC1, MAGEA5P, NF1P7, CH507-236L23.2, CH507-338C24.2, MAGEA2, LINGO1, PM20D1, PHF21B, EFNB3, AC136612.1, MAP3K14, CNN2, TCF15, AC079987.2, LY6G6F, C2orf69P1, TRIM48,
BARX2, HHIP, KCNC3, OR2H5P, REEP2, RNASEH1P2, RP11-655G22.2, AC009477.7, HTR6, UQCRFS1P3, CTNNA3, SCGB3A2, DPP3P2, ZNF705G, LRRC3B, VAX1, TGIF2LX, CFAP77, IGLON5, RP11-178C3.8, PDZD4, ERHP2, ABCB10P3, SP3P, NMS,
OTX2, APBB2, RP11-746M1.2, ADGRB1, TATDN2P3, PANX3, MYOZ2, POM121L2, CDH18, ARL4A, ATP5PBP7, TDRP, DSCR4, PRAMEF7, OLFM3, GNAT3, SLC32A1, MAGEA9B, HSPA1A, NID1, TRIML1, FTLP13, GTSF1, UCHL1, FOXO1B,
ACTL6B, MLIP, PDE4DIPP1, PARP1P2, CRMP1, DUX4L9, PALD1, TIMCCP1, MGAT3, SLC25A5P7, FBLL1, SEMA3E, CHRNA4, VAX2, NKAIN1, COL26A1, RNF128, MED12L, DDX11L16, NR2E1, ZNF849P, NMBR, RP11-1134I14.4, RAPGEF2, RP11-310K10.1,
RARRES2P6, RP11-673C5.1, PCDH20, OR2H2, ERICH5, TOM1L2, PAX3, SOCS5P5, DPYSL5, SOSTDC1, CT476828.20, OR8Q1P, RAP1B, HSP90AA1, NCOR1P3, ATP1A3, ZFHX2, RAB6B, RP11-704M14.2, ZFP69B, RP11-554D14.2, RP11-432M8.12, SP9, SPRY4, DLGAP3,
RP11-536C10.20, MYOD1, AF146191.6, CCDC92B, COL11A1, CTB-14A14.2, CNGA4, CHCHD2P9, HSPA8, RP11-257I8.1, HERC2P11, SERTAD2, NLRP2, DRD5P1, CITED1, DDX43P3, C2CD4C, TRIM49C, FZD8, AKAP6, FERD3L, EIF4E3, HES6, DIRAS1, MGARP
